Organism: Rattus norvegicus
Source: Gene Ontology annotations
Aspect: biological process
Evidence codes: IBA biological aspect of ancestor; IDA direct assay; IEA electronic annotation; IMP mutant phenotype; ISO sequence orthology

Genes annotated directly (4):
- Slc39a8 (solute carrier family 39 member 8): involved in, IDA PMID:22898811; IEA; ISO
- Slc39a14 (solute carrier family 39 member 14): involved in, IEA; ISO
- Ryr2 (ryanodine receptor 2): involved in, IMP PMID:19116207
- Tmem165 (transmembrane protein 165): involved in, IBA

Genes annotated directly: involved in, IEA (5):
- Slc11a2 (solute carrier family 11 member 2)
- Trpm2 (transient receptor potential cation channel, subfamily M, member 2)
- Atp2c1 (ATPase secretory pathway Ca2+ transporting 1)
- Atp2c2 (ATPase secretory pathway Ca2+ transporting 2)
- Slc11a1 (solute carrier family 11 member 1)

Further genes annotated to more specific terms (1):
- Slc30a10 (solute carrier family 30, member 10)

GO term: manganese ion transmembrane transport
A process in which a manganese ion is transported from one side of a membrane to the other by means of some agent such as a transporter or pore.
Identifier: GO:0071421
Synonyms: manganese ion membrane transport; transmembrane manganese transport
Parent terms: is a manganese ion transport; is a monoatomic cation transmembrane transport
Child terms with annotated genes: manganese ion export across plasma membrane (1); mitochondrial manganese ion transmembrane transport (1)
